Organism: Homo sapiens
Source: ChEA3 tissue library, muscle
Content: genes co-expressed with the factor in samples of this tissue

Co-expressed genes (300):
ZNF891, C2orf92, ZNF429, RP11-526A4.1, LRRC74B, CATSPER2, ZNF674, RP5-1063M23.3, ZNF506, ZNF225, UGT1A1, ZNF347, ZNF675, GTF2IP7, ZNF713, ZNF382, LINC02898, MCF2L2, ZNF383, SHPRH, CATSPERB, LY9, ZNF493, HYKK, PPP5D1P,
RP11-111M22.2, ZNF440, ZNF765, NWD1, SCART1, NANOG, HTRA4, KIR3DX1, LRRC57, MACROD2, ZNF793, ZNF431, SSTR2, DISP2, SLC28A2, RP11-9J18.1, CTCFL, CCDC30, NPFFR1, MTO1, MRPS17P1, ZNF200, PDE12, HINFP, WHAMMP3,
ZNF430, RP11-124L9.2, ZNF445, SLC35E3, CFAP221, C12orf76, RP11-47I22.4, C2orf81, RP5-1000K24.2, MEIOC, RP11-307A17.2, ZKSCAN3, ZNF527, HELB, RPS6KA5, SIGLEC10, HSD17B2, CYP4F8, AKR1B15, TPH2, ZNF780A, GPALPP1, ZBTB8B, ERVW-1, SPP2,
TSPAN10, DLEU1, OLA1P3, ZNF562, SLC14A2, CDKL5, KLRK1, SLFN12L, ZNF557, ZNF101, ZNF426, PLPP2, FRRS1L, SPATA6L, SPN, CTD-2554C21.2, FAM221A, FAM47E, ADH4, CA5A, FAM227A, USP49, TCF23, ZNF280D, TMEM192,
C4BPB, SHC4, SACK1F, ZNF519, ZNF26, SEC14L6, ZNF490, RP11-484L7.2, RP11-586D19.1, RP1-76C18.1, SCAI, RPAP2, RBM28, LCLAT1, RP11-386I23.1, AC073333.1, PEX26, PLEKHD1, NOPCHAP1, ZNF19, ZNF8, SANBR, PDE6A, TMEM236, ATP9B,
CLEC2D, LCN15, ANKLE1, SLC27A5, HLA-L, RP11-286N22.8, ZNF670-ZNF695, ZNF665, ZBTB25, RDH16, KIF6, IKZF3, ZNF529, ZNF37A, AC008072.1, ABCC9, RP11-74M13.4, ACBD7, GSTO2, CRYBB2P1, ZNF773, SLC6A20, TCAF2, AC024560.3, CCDC125,
EFCAB3, ZNF470, CAPS, EYS, NIBAN3, GALR1, AP3B2, GLB1L3, NOX5, CA5B, RP11-226E21.4, CYB5R5, EPB41L4A, TSLIG3C, ITK, SMAD2, CHST12, PAAF1, ZDHHC15, ZNF483, TUNAR, COL28A1, ACOT11, ZNF546, RP11-10O17.1,
ZNF471, CYP3A5, CFAP92, HCAR1, SFXN2, C12orf60, EPPIN, DPY19L2P2, KLRD1, BCLAF3, RP11-169L17.3, SLC60A2, OR7D2, TIGD1, ZNF70, LRIG2, ZFP14, POU5F2, AL023806.1, CASP10, BX004987.1, ZNF571, FAM228B, CECR7, CLN5,
TEX9, FRK, KIAA2012, ADGRF1, IGFL4, GOLGA8R, KCNMB1, LRRTM4, RP11-455G16.1, SIGLEC8, RP11-646I6.3, FMO5, TYW5, ALG11, ALPK1, KIAA1328, CSPG4P12, AC156455.2, TSEN2, SCG3, ZNF234, NCMAP, SPIB, ZNF44, TPTE2P2,
GABPB2, ZNF774, ABRAXAS1, AGO3, F2RL3, FAM106A, MAGI2, STRC, SLC44A3-AS1, ZNF480, ZNF100, UNC80, ZNF717, CEP43, INTU, ZNF283, CAPS2, PIGL, RP11-402K9.1, RILPL2, ADAM32, TTC34, POLR1HASP, GYG2P1, ZSCAN30,
FGF13, SCLY, TMC2, REDIC1, RASEF, STK33, CYB5R4, HTN3, TOGARAM2, METTL8, MTRFR, KYNU, SZT2, CFAP69, PTH2R, ZNF264, CCDC144BP, NLRP12, PCDHA4, FSIP2, AP002962.1, LILRB4, INO80C, MLANA, PUS7L,
SMG1P7, SPEF2, RP11-153I24.5, B4GALNT2, CTB-134H23.3, MCM9, ANXA13, NAPG, ZC3H12D, WDPCP, CCDC144A, FBXO15, CHP2, OR7E94P, ZNF605, NFX1, MORN3, APOL4, ZNF788P, CRX, SPIRE2, CCDC148, FAM241A, DRAXIN, RP11-749H20.3

Transcription factor: ZNF549 (zinc finger protein 549)
